# site of DNA damage (GO:0090734)

Organism: Saccharomyces cerevisiae
Source: YeastEnrichr library GO Cellular Component 2018
Set type: genes annotated to a Gene Ontology cellular component

Genes (14):
- CHK1 (serine/threonine protein kinase CHK1)
- CSM2 (Csm2p)
- MEC3 (Mec3p)
- MRE11 (MRX complex nuclease subunit)
- MTE1 (Mte1p)
- PSY3 (Psy3p)
- RAD30 (DNA-directed DNA polymerase eta)
- RAD50 (MRX complex DNA-binding subunit)
- RTT103 (Rtt103p)
- SEN1 (DNA/RNA helicase SEN1)
- SGS1 (ATP-dependent DNA helicase SGS1)
- SHU1 (Shu1p)
- SHU2 (Shu2p)
- SMC6 (DNA repair protein SMC6)
